ZNF300 (zinc finger protein 300)
Homo sapiens, ChEA3 tissue library, muscle

Content: genes co-expressed with the factor in samples of this tissue

Co-expressed genes (300):
GALNT7 C5orf15 TMX3 UBTD2 DYNC1I2 ACTR3 TM9SF3 MBOAT2 SS18 CASP3 SPIN1 TMEM50A SEPTIN2 XPNPEP1 STX2 PRMT2 DDX5 CNN3 EXOC5 M6PR ELMOD2 COPB1 NRAS TOM1L1 SNX7
FAM3C PAPSS1 ACTR2 ADAM10 ITGB1 ZDHHC20 TMEM263 MANEA TMX1 TWF1 GLT8D1 CHD3 CALU CDK2AP1 STT3A RAP1GDS1 TM9SF2 EXTL2 LDAH PPP4R1 SLC71A1 DNAJB11 SLC39A6 DPY19L1 RDH11
AMMECR1 SLC71A2 FSTL1 MAP4K5 MAP4K4 SMARCAD1 SNX6 CCNY JAM3 CD164 AP3B1 GLIPR2 MAP3K7 ARFGAP3 MYO1B ADSS2 CDC42 COPB2 CMTM6 TMEM123 PDIA3 LDLRAD3 HSPA13 PRRC1 UBLCP1
RECQL SPTLC1 TMED7 SMARCE1 TMEM248 DIMT1 VANGL1 KDELR2 CTNNA1 NCBP2 AJUBA CLIC4 YES1 KLHL9 FAM76B ZFP69 MTMR2 TMED2 ARPC5 TMED10 CAPZA1 STK38 SPARC GOPC RALGPS2
MICAL1 SMIM15 KIF2A PARVA HHAT SEPTIN7 BZW1 ATP11C RHOA SEC31A ATP1B3 PIGK CFAP97 TARS1 C4orf46 ACSL4 PRPF40A AGPS FYN SSR1 TOR1A GPX8 ITGA4 GNG12 SEPTIN10
DSTNP1 PDCD6IP PHTF1 XRN2 SRP72 GDI2 HS2ST1 CDC50A MGAT2 GGH ZFP69B GNB4 DYNC1LI2 NIPA2 ARMCX2 PDGFC ANTXR2 MOB1A YWHAB CBX3 RP11-382A20.3 KLHL2 LRRCC1 NTM COL5A2
PI4K2B MYL12B WWC2 DZIP1 NCS1 POGLUT2 SPIN3 PDIA6 UBE2J1 ARCN1 COL1A2 MAGT1 ADAMTS6 IKBIP CDC23 PGRMC1 PNMA1 ZMPSTE24 CANX SEPTIN11 IMPACT C5orf24 PSMD5 SFXN3 FUBP3
NBPF15 WWTR1 ATP6AP2 DCTN5 RP2 CMTR2 LIMA1 PARP4 ACLY MEX3C LIPA ARF6 RPN2 ARFIP1 TRAM1L1 PGBD1 VPS41 GOLT1B C6orf62 UBP1 ABI1 MTHFD1L SACM1L LUZP1 PTGFRN
GOLM1 AC093616.4 DBN1 MARCKS TP53BP1 ABCE1 TRUB1 SOCS4 GANAB ACTL6A GLS LAMB1 LHFPL2 SLC35B3 TMEM181 TUBA1A TUBB6 GNB1 RBM3 NECTIN3 RBBP9 IFT80 MTPN SSR3 SGPP1
BCAT1 MAP1A TMEM183A MINPP1 DZIP1L SEC24D DHX15 MAGED1 WDR11 CAPRIN1 FKTN PKD2 FAP EXOC1 RAB1A HNRNPK FKBP14 UBE2Z CNOT8 MORF4L2 FAR1 RAB11A TDP1 PON2 CERKL
ADAMTS2 CCDC14 HNRNPR PGD FERMT2 CEP164 RBM45 SPTAN1 GNG10 LZTFL1 PSEN1 BBS7 VPS35 VAMP7 MYOF TCF12 REEP3 RPN1 DNALI1 ADAM17 DDOST HIF1A PURB SH3BGRL C8orf88
ELOVL5 FN1 MCUB LMAN1 THG1L ADD3 EIF4G2 TGOLN2 PLRG1 YPEL5 CORO1C DNAJB14 DCAF17 GNS CAND1 SEC63 KYAT3 FKBP9 BMP1 SEC23B AP3S1 PLK2 ZNF155 PGM3 CKAP2
